# protein localization to membrane raft

Organism: Homo sapiens
Source: miEAA, miRPathDB GO Biological process mature

microRNAs (1):
hsa-miR-214-3p
